microRNA set: GO0009607 response to biotic stimulus
Species: Homo sapiens
Database: miEAA, miRWalk GO mature

microRNAs (4):
hsa-miR-128-3p, hsa-miR-132-3p, hsa-miR-17-5p, hsa-miR-335-5p
